Gene list: Epicardial Cell Heart Muscle Mouse
Species: Mus musculus
Database: Enrichr library CellMarker 2024
Set type: marker genes of a cell type
Resource: http://bio-bigdata.hrbmu.edu.cn/CellMarker/

Genes (10):
- Asic2 (acid-sensing ion channel 2)
- Gata5 (GATA binding protein 5)
- Gpm6a (glycoprotein m6a)
- Krt19 (keratin 19)
- Krt8 (keratin 8)
- Msln (mesothelin)
- Myrf (myelin regulatory factor)
- Tbx18 (T-box18)
- Tcf21 (transcription factor 21)
- Upk1b (uroplakin 1B)
